Organism: Homo sapiens
Source: Enrichr library TargetScan microRNA 2017
Set type: predicted targets of a microRNA
Resource: http://www.targetscan.org/

Genes (1417):
SLIT1, SPIRE2, ASB11, RPS6KA6, BTBD2, ALCAM, MAP2K7, PAX7, ARHGAP39, SCRT1, SHB, PROM2, ARIH2OS, NKX2-8, KMT5C, CREB3L2, SPTLC2, RIMKLA, AIPL1, PRKN, NSL1, ASPNAT, LOXL2, DCUN1D2, RAB3B,
BRSK2, PTCD1, ZNF865, SLC14A2, NPAS3, ZNF682, PDCD4, NUP58, KIF24, QSER1, GRM6, CYP4A11, MECP2, MICAL3, PRTN3, HLA-DPB1, ZNF276, FKRP, LIMD1, CTSD, LDLR, CELSR3, GABBR2, ARL16, CACNG4,
ACSL6, KPNA6, FNBP1, MIOX, NXPH3, PTK2B, SIRPB2, GALM, IL6ST, AGMAT, ORAI2, KLHL21, HPS4, SS18L1, WASF2, EN1, SYT8, TCF21, OSBPL5, ABCA13, CDK6, KLF17, ADRA2B, MGAT3, EXTL1,
STX11, UBXN10, IBA57, ZNF696, GCNT1, PTCHD4, WNT4, CAMKK2, GALE, SLC35D4, ATP6V0B, ACVR2B, LAPTM4B, SLC6A17, TLK2, RAB27A, BCLAF3, GTPBP10, MEX3D, TRIM66, UQCRB, GSR, PAPPA2, GNB4, LRRC32,
SDC3, NXPE3, PRRC2B, PTGDR2, ARPIN-AP3S2, TAS1R1, PHETA1, COQ8B, IRF2BP2, HERPUD2, INAFM1, CTSA, TMEM201, SHANK3, SMU1, MTPAP, TMEM50B, PAQR4, ZNF737, HCFC1, BCL11A, TRPM7, ZNF490, KIAA0825, RSU1,
OASL, KIAA1549, LINC02693, TMT1A, VPS39, MTRFR, CRK, PLEKHB2, NLN, SKA1, MAGEB10, ARHGAP26, ZFR2, COX19, ITGB3, ZNF611, ABI2, MDGA1, COQ7, PALM2AKAP2, ITIH5, CENPB, CYBC1, TAF1L, CELF4,
EHD1, AFDN, TTC23, EMSY, DHX34, LINC02870, FUT6, SLC39A11, SLC66A1, PCBD1, NUP43, KCNE1, COMMD2, ZFTA, AS3MT, SLC28A2, DSCC1, ALX4, GPR137B, ZNF324, TTYH3, VPS28, GPR155, KLHL8, LIF,
CLUH, POGLUT3, SERF1A, DERL3, PHACTR4, GJD3, TSR1, PDCD1, ANKRD16, KIF3A, ENTPD1, ARHGAP27, C2CD4A, MED29, HEATR5A, ZNF514, IQCE, MTG2, DFFA, KCNJ5, DSG1, MTDH, PRKG1, OLA1, GK,
SIRT5, NPTXR, TFCP2L1, NFE2L1, TTBK1, PACS2, SOX8, UBE2K, PRICKLE3, CLEC2D, CELSR1, VOPP1, GINS1, TEP1, TSPAN18, POLH, AGPAT3, OGDH, SHF, TNFRSF1B, TK2, BRMS1L, TRIM65, KDM4B, H2AJ,
NACC2, HPSE, RSL1D1, SYPL2, SNX29, ZMIZ2, CPTP, JAG2, KCNIP3, KRTAP5-11, FMNL1, HOXC9, XTBD1, LENG8, PLA2G15, TCL1A, NLRC3, UTF1, ZBTB7C, FURIN, RAB3IP, TAMALIN, DUSP9, KANK4, SLFN13,
PTMS, PI4K2A, ZNF768, ABCF3, NUB1, TMEM38A, IFITM10, CTIF, SLC7A5, ANKFY1, ZNF527, DNAL1, FADD, RAD23B, C22orf46P, CDC42EP1, FAM161A, JRK, TREM1, CRLF1, ISX, NT5DC3, MGAT4B, ICAM4, PFN3,
SLC38A3, SH2D3A, ZNF618, ATP2B3, C5orf24, LONP2, ATP8A1, PDLIM2, CHRAC1, IL17RA, FOXM1, GMEB1, DRD2, MRPS10, ASIC1, ZMAT3, CARM1, PNPT1, OPTN, REXO1L1P, HAUS2, PRAP1, PRDM12, SPPL2B, ISCA1,
DPY19L3, LRP3, PANK1, GPR62, ARGFX, RHPN1, C10orf95, ATCAY, PDCD7, IYD, TRIM56, ZNF440, GFAP, MMP11, NANOS1, POMGNT1, DDX46, CXCR5, TEF, PTAFR, CREBRF, DNAJB12, TMC7, GGT5, SYNJ2BP,
CBX6, VPS37B, POLR3A, TP53I11, SULT2A1, SGK3, RNF144B, COL18A1, MLLT1, CFAP410, SCN3B, FAM217B, SGCD, COG5, ATXN7L3B, GARRE1, MTHFR, FLT1, ATG14, GNE, KCNK12, SCMH1, ZNF780A, ELAVL3, CDKL2,
GCK, TENT4A, NT5C2, SCD, RBSN, TSN, DSEL, CDS2, CD82, GBP6, ANK2, MGAT5B, OTUD6A, H2AX, C1orf87, DSG2, OSBP2, ACAP3, GTPBP6, TRIM33, SYT4, MYOZ3, OTUD5, MCAM, MEFV,
ITCH, GFPT1, RAP1GAP2, TAFA5, ZBP1, IFFO1, BDNF, LCE1E, KCNH1, EDN3, MBD4, SETD5, GRB7, MYLK2, ADGRB1, CERK, FAM13A, PRR11, KCNE5, CORO1B, MBD1, COL6A2, KCNH6, GPD1, ZNF669,
TNFRSF4, KCNAB2, DUSP8, LINC03042, PPP1R12C, YY2, ZBTB44, OSBPL2, TGOLN2, PARK7, ANGEL1, HOXD3, ZNF714, UBL4A, TRIM62, FGD4, L1TD1, F8A1, TARDBP, FANCC, ADCY5, SPTBN1, TPM3, DNAJC22, THEM6,
PPP1R37, ZBED1, WDR82, UBE2O, ZFPM1, GNAO1, CCND1, DISP3, KLHL27, SLC6A12, MBP, TNKS, TNPO3, FBXL20, SANBR, GPIHBP1, LRRC45, CISH, ZNF701, STAT5B, RND2, BRIP1, RNF222, BORCS8, HAUS3,
LRRC58, SH3GL2, MYO10, GGPS1, SEMA3B, COPS7B, MAPK11, PLXNB2, FBXL18, AK3, CHMP6, MTM1, SETDB2, AKT2, FLNA, BBS9, LMNB2, FUT9, BMP3, CNPY3, LILRA5, KCMF1, TMEM45B, IDO1, FCN2,
SLC12A6, PHF20, SYK, LZTS1, LINC02908, ZNF483, SLC26A2, MED22, PDE11A, TNRC18, KIF3B, ZBTB40, EPCIP, ANXA6, PIGQ, SBF1, CERS1, VWA1, CARNMT1, DGKQ, PDXK, OCIAD1, SERF1B, SNAPC1, ZFTRAF1,
DBT, YPEL2, LINC01565, DMWD, PRR23A, C2CD4C, THEM4, ZNFX1, ADCY1, C9orf78, PLEKHG5, FSTL4, DDOST, ANKS1A, HS6ST3, MAPT, H6PD, NPR1, GPR17, RNPS1, RAD18, ZNF106, ABCC10, ENDOG, RNF40,
HNF1A, TMPRSS11B, BTBD7, LAX1, RXFP3, SLC60A2, CLDN19, RAD51, RIMS3, ABCA3, PLEKHG4B, CCNQ, NOTCH1, RUSF1, ZDHHC3, UBXN2A, WDR72, ACOX1, GXYLT1, MPPED2, DIXDC1, NEXMIF, TFAP2A, ADCY2, RERE,
TYW5, SFTPB, PIGX, PAQR6, PAK6, C1QTNF3, PSMG4, TMEM129, STMN3, BCDIN3D, MGMT, LRRC27, KCNK17, UTP23, SLC4A4, GNL3L, SLC26A4, CHST6, SH3BP2, CDKN1C, TRMT61A, AARD, TMEM175, SCAI, UTP11,
CDK14, MS4A7, LINC01465, RBMS3, PLCXD1, GPT2, P2RX7, ZNF461, PECR, VSIG1, ADCY6, SAV1, PPIL6, ABCB5, TBCCD1, SLC8B1, TIPE3, DSG3, ZBTB43, ATP8B2, PIWIL2, SEMA3E, KLF14, BPNT1, ANK1,
PPA2, NCOA7, FBXO6, CAVIN1, MYEOV, MR1, PDPK1, KIF1B, ZNF491, PFKFB4, ISY1, TM2D2, SHROOM1, XRN1, SYNGR2, DLGAP3, COX20, SYNM, PIGR, C2orf68, GNG7, ZNF561, VPS53, UROC1, GATA2,
GALNT6, NPLOC4, IAPP, ZNF556, CTNNA1, HIC2, EFNA2, BCL2, P3H1, FATE1, NWD1, SEPTIN14, GOLGA3, TEX2, PPP1R12B, RUNDC1, CEP68, ISG20L2, XIAP, CFAP418, IL17REL, TMEM127, ZKSCAN5, ABL1, TBC1D22A,
CSPG4, DDAH1, CACNG8, HOXA10, CFLAR, CYTH3, SACK1G, TFDP2, NCOR2, ABHD2, CYGB, PLEKHA2, MTRNR2L5, DMC1, NIPAL3, CLPTM1, SORCS2, EPHA10, C1orf216, C1orf159, BRSK1, TAF4, GUCA1B, DMBX1, KBTBD6,
NCOA4, MRPL30, GOT2, IFIT3, ADCYAP1R1, SCARA5, KIF1C, AGBL5, PDAP1, BKGD, DOCK8-AS1, CABLES1, SURF4, PCLAF, SDK1, PLD6, DCLK2, GATAD1, KY, LAMP2, ARHGAP44, SLC43A2, SIPA1L3, TCN2, NEO1,
CHST5, ANKS6, BLOC1S5, USP49, MASP1, TTC22, CEP135, RPS6KA3, MAPKBP1, CUBN, YEATS2, SCN8A, C17orf107, EIF1AD, RASSF8, DIP2A, AKT1S1, ANKH, ACBD7, IMPDH1, ADARB2, RANBP3, PIK3R3, HIPK2, ZNF71,
MRI1, SLC23A1, HK2, SLC25A33, CENPBD1P, FAM222A, GPSM1, SPPL3, JAM3, BORCS7, DCAF15, POLR2E, TERT, CLN8, BLTP3A, NLRP12, EMC7, BIN3, ARFIP2, ZBTB8A, KCNJ10, PHAX, TKFC, IGF2BP1, GEMIN8,
SEPTIN8, UMODL1, STAT3, TENT4B, ATF3, LDB3, ARHGAP35, EVI5L, DNAJC21, ZNF665, HSCB, CEP104, DBF4, DNAAF10, S1PR3, XXYLT1, MGAT4A, SEPTIN11, SEMA6A, LRCH4, AP3S2, KCNN3, TRIM67, IFT22, ZNF407,
VSTM4, LILRB1, TBC1D15, GSE1, ZNF282, BIRC5, CD59, DHODH, NAT14, FAAP24, HCAR1, AKNA, COMMD9, PGAM5, SLC27A1, DNAJC18, FAM43A, PCDH11Y, DDX51, SUSD6, POLDIP2, NFAM1, XRCC2, CRCP, IKBKB,
ZXDC, TMEM130, ARF1, FBXW8, CYP20A1, PPP6R3, MS4A2, TMEM184A, CSAD, WIPF3, LSS, PPP1R3D, PRDM2, AKAP7, KIAA0319L, DUXA, TOR4A, TUBGCP4, LFNG, CCDC198, RFK, CTNNBIP1, ENTPD8, TMEM213, GCLM,
DNM1L, PGBD4, NCOA5, B3GALT6, ALDH3A2, PKD2, NFKBIB, TMEM140, BAIAP2L1, EHMT1, STK32C, MTAP, AGPAT4, CDH23, GOLGA8B, KLK10, RNF213, LRRC2, ZNF816-ZNF321P, MEAK7, ITPA, B3GAT1, ESYT2, LNPEP, GOLGA6L6,
ZNF791, MELTF, KRTAP5-2, ATP1A2, RNF157, FAM43B, TAF1A, PPT2, ZDHHC14, DCAF10, HTR5A, GPR153, PDE6B, XPNPEP3, IGSF9B, ASB13, MMP17, ZNF557, SREBF1, EFHD2, CAVIN4, TSNAX, PLA2G6, BMP8B, SYAP1,
IRX2-DT, GAS7, GREB1, ENGASE, TTPA, GALNT2, FOXRED1, SLC30A3, STX18, GDF2, WDR17, METTL8, MAFK, GPRC5B, CHST12, ATP5MF-PTCD1, ZNF44, HSDL2, SHISA8, KIAA1614, ZBTB46, EPB41L1, TAF1, N4BP2, PPP1R9B,
WIPF2, XYLT1, SYNPO2L, TOLLIP, SCN11A, EHF, C1QTNF4, NAIF1, ALPL, UMPS, ZNF320, UBE2J2, DHX8, JMJD4, NUP210, ATP5PB, SNX1, DCTN5, ARMH4, CCDC86, KLK9, RNF216, MYO1C, FA2H, TECPR2,
TMEM267, CCDC85C, CRMP1, KRI1, CD96, PGM2L1, LTO1, COA8, MDM4, USP24, FHAD1, HOOK3, MMP24, NFIA, BMPR2, ST3GAL1, ZNF625, STIM2, SCAF11, GABRD, IL17RE, GNB5, TBC1D26, PRKX, GTF2H5,
YIPF5, HES2, POTEM, CORO2A, TMEM41A, NIBAN2, LLPH, RNF41, TCP10L, HINT3, GP5, CASZ1, CEP126, NHLRC2, COXFA4L2, POLE, GATD3, ABHD15, FAM229B, HES5, GLIS2, DTD2, MARCHF3, CBLN1, RAX2,
RNF149, MAPK13, MOXD1, RRP7A, SH3RF3, ARMC10, GPX8, TRIP13, MESD, DPP9, ZNF526, PRCD, DPF3, RPS6KA1, FGD6, ZNF554, TJP2, AFG2A, FZD2, ZCCHC24, PMEPA1, CRPPA, PRPF8, SHISAL1, TMPRSS7,
PCDH11X, KSR2, SBNO1, SMG1, NME6, HPS5, HS6ST1, CNDP2, ELAPOR1, CLASP1, FAM153B, ARL6IP5, RASD1, CAMK2N1, DNAAF6, GFI1B, ENTPD4, ZNF75A, BEND2, SGPL1, ZNF69, MYOM3, MOG, ZC3H4, GPR82,
ENTPD6, CALHM3, SZT2, FGFR2, AAK1, IGFBP5, MEGF6, GRAPL, FOXL1, STX1B, ZDHHC24, ZNF500, HDDC3, SHPK, SSH1, TNFRSF19, KIDINS220, PIEZO1, ZNF114, SYT11, SERTAD3, RAB3D, ZNF529, FBXO44, RBBP5,
GLP1R, WDR35, CLYBL, ADAP1, ELMOD3, GBP4, COLQ, PHF19, TRAPPC13, OPA3, TSPAN11, NEDD4L, LCNL1, MGLL, MRPL12, PXYLP1, INAVA, SSTR2, TRIM14, LCN10, SARM1, UTP14C, RNF141, NBR1, ELF4,
NOL9, CD2BP2, BHMT2, C11orf58, DCAF7, TOP2A, NT5C3B, ANKRD23, MANEAL, PRELID2, LAT, NEURL1, ERLIN1, PRTG, C6orf132, DUSP26, FZD3, EGFR, SMG6, ZFP41, SEC22A, PODXL2, TIRAP, ZIK1, DAB2IP,
GEMIN7, IRF1, SBNO2, NUTM2G, RORC, NDUFA11, CHURC1-FNTB, MAP4, PPP1R9A, CCR1, OGFOD3, ZNF454, MUC20, HOXC5, HMX1, SBK1, D2HGDH, LRRC20, TMEM106A, AMZ1, MLC1, NCDN, MACC1, FAABTP, ZNF655,
CRX, RANBP10, POU6F1, KCNG1, PNMA8B, GATD1, ATP6V0A1, SPTY2D1, DESI1, CDAN1, PARVA, NACC1, PANX2, DAGLA, DENND5B, AICDA, NUP160, FAM78A, PDE4C, THRA, PALD1, SHC2, ELN, BCAS1, WDR5,
PPP1R3B, CAND2, NDOR1, ICMT, MINDY2, SGSM2, FCGR2A, TCF7, UPK1B, KCNA7, SOWAHD, RALBP1, ICE2, CAMK2B, ARVCF, ZKSCAN1, ZNF766, TMEM200B, YIF1B, POLR1E, GRIPAP1, UBIAD1, SLC12A4, RBM41, THBS2,
FOXK1, LIN52, ZFP14, SMYD4, TNRC6B, TAB1, SMCR8, BRD3, PRKAR1B, PRELP, SHROOM4, ZNF793, HSPA12A, CD151, RFLNB, C2CD2, TULP1, SWAP70, FOXN3, TDRKH, MMAB, CMBL, UPF1, METTL2B, GPR132,
FRS2, C1orf56, ZNF780B, MYO6, FANCD2, DOK3, WSCD1, ZNF517, CCDC69, SYDE1, IKBIP, PGCKA1, POFUT2, GRID2IP, CRB2, ATG7, GDPD1, IGF1R, RFC2, PTGIS, PLXDC1, CYP2W1, C8orf44-SGK3, CACTIN, CD40LG,
CFD, RAB11FIP1, ZYG11B, CLEC16A, NR2E1, POFUT1, DTX3, PPARD, CEBPG, FAHD1, AHRR, SECTM1, AARS2, ATXN3, P3H4, SOX11, RFLNA, PCYT2, GNAL, NLE1, KLB, MRPS16, CYB561D1, RAB40C, IRF4,
CCDC122, SYNRG, IRAK4, MORN4, LAIR1, CRYL1, NPTX1, MMACHC, MEGF9, LMO1, TIPE1, PLEKHA5, MRPL4, DCAF11, PSMB2, LSM12, CD28, SOX12, PDZD2, TMEM231, BCL11B, SHISA9, CPNE7, HOXA3, SLC35E2A,
METTL21A, SLC52A3, TEX261, SEMA4A, MAPK3, SLC2A6, PLAG1, NAT16, PARD6G, FBXO17, CC2D1B, GOLGA8A, HUNK, SPRN, ZSCAN12, KIAA1671, ZNF544, PYCR3, PEX6, SLC39A3, MPPE1, C1QL2, GINS4, IVD, AIRIM,
IPO9, PRRT3, SPATS2L, PLEKHM3, NSD2, SOX7, HLA-E, METTL6, ASCC2, TLCD2, ZNF784, SCN4B, PXMP4, TMEM141, BMP8A, CRY2, PDP2, ADAMTS14, CRAMP1, SV2B, CHD3, CRTC1, SPECC1L, POLR3H, ADAMTS5,
LYRM7, LRRC75A, BAIAP3, FBXO41, GOLGA6L1, PRPF4, CHRNA2, HEG1, SLC25A15, OLIG1, DDX54, NR2E3, RBM43, SLC7A14, C17orf75, RARA, NUPR1, THAP3, PVR, KLHL18, F2RL3, TNFRSF9, LRRC14, DZIP1, ZNF329,
CCBE1, KIF1A, TPPP, PRKCA, PKD1, HMOX2, APOL4, FNTB, TNFSF15, ALPP, ZNF197, CUX1, RBBP4, MSI1, SRSF10, TRIM58, N4BP1, FGF17, NT5M, SH2B1, SLC45A1, PRXL2B, ZNF430, LPP, SACK1H,
ZNF707, AP1S3, TMEM17, NIP7, WDR91, CREBBP, TOP3A, VHL, KCTD20, SLC37A1, SCN5A, ALDH3B1, BTNL9, MBOAT2, KCTD21, MNX1, PPARA, ACVRL1, LRRK2, ROR1, IQSEC1, ALDH7A1, GRK3, TLR7, VSTM2L,
KLHL40, ZNF787, NDST1, FASTKD2, BRD1, SPOCK2, RIN3, HOXD4, ATM, BRPF3, ENTREP2, SPN, LIMS1, FAM219A, DHX37, FMN1, TACC1

Set: hsa-miR-1234
